Organism: Mus musculus
Source: Alliance of Genome Resources curated wild-type expression
Aspect: anatomical structure

Genes expressed here (133):
- Lamb3 (laminin, beta 3): (TS23, RNA in situ) PMID:10853832; (TS22, RNA in situ) PMID:10853832; 2 more
- Lamc2 (laminin, gamma 2): (TS26, immunohistochemistry) PMID:11669375; (TS25, RNA in situ) PMID:10853832; 6 more
- Prnp (prion protein): (TS26, immunohistochemistry) PMID:21083616
- Stau1 (staufen double-stranded RNA binding protein 1): (TS26, RT-PCR) PMID:20102707
- Wnt10b (WNT family member 10B): (TS22, immunohistochemistry) PMID:14688221; (TS23, immunohistochemistry) PMID:14688221; 1 more
- Sostdc1 (sclerostin domain containing 1): (TS27, RNA in situ) PMID:14623234
- Mir193a (microRNA 193a): (TS22, RNA in situ) PMID:22753148
- Sdc1 (syndecan 1): (TS26, immunohistochemistry) PMID:17608588
- Mir205 (microRNA 205): (TS22, RNA in situ) PMID:22753148
- Orai2 (ORAI calcium release-activated calcium modulator 2): (TS25, immunohistochemistry) PMID:26178077
- Runx3 (runt related transcription factor 3): (TS26, RNA in situ) PMID:14516670; (TS27, RNA in situ) PMID:14516670; 1 more
- Casp7 (caspase 7): (TS27, immunohistochemistry) PMID:23713787; (TS25, immunohistochemistry) PMID:23713787
- Mir31 (microRNA 31): (TS24, RNA in situ) PMID:20102707
- Mir141 (microRNA 141): (TS24, RNA in situ) PMID:20102707
- Dkk3 (dickkopf WNT signaling pathway inhibitor 3): (TS26, RNA in situ) PMID:19806668; (TS24, RNA in situ) PMID:19806668
- Mir203 (microRNA 203): (TS22, RNA in situ) PMID:22753148
- Tgfb2 (transforming growth factor, beta 2): (TS23, immunohistochemistry) PMID:19109099; (TS24, immunohistochemistry) PMID:19109099
- Mir23b (microRNA 23b): (TS22, RNA in situ) PMID:22753148
- Lgr4 (leucine-rich repeat-containing G protein-coupled receptor 4): (TS26, RNA in situ) PMID:24616052
- Axin2 (axin 2): (TS24, RNA in situ) PMID:19806668; (TS26, RNA in situ) PMID:19806668; 1 more
- Mir148a (microRNA 148a): (TS22, RNA in situ) PMID:22753148
- Ern1 (endoplasmic reticulum to nucleus signalling 1): (TS22, RNA in situ) PMID:32758541
- Dicer1 (dicer 1, ribonuclease type III): (TS26, RT-PCR) PMID:20102707
- Pcna (proliferating cell nuclear antigen): (TS26, immunohistochemistry) PMID:19233155
- Eif2ak3 (eukaryotic translation initiation factor 2 alpha kinase 3): (TS22, RNA in situ) PMID:32758541
- Mir140 (microRNA 140): (TS24, RNA in situ) PMID:20102707
- Mapk1 (mitogen-activated protein kinase 1): (TS23, immunohistochemistry) PMID:18203667; (TS24, immunohistochemistry) PMID:18203667
- Notch1 (notch 1): (TS23, RNA in situ) PMID:19181188
- Wnt7a (WNT family member 7A): (TS24, RNA in situ) PMID:19806668
- Sp6 (trans-acting transcription factor 6): (TS27, RNA in situ) PMID:14551215
- Tnrc6a (trinucleotide repeat containing 6a): (TS26, RT-PCR) PMID:20102707
- Cdh3 (cadherin 3): (TS22, immunohistochemistry) PMID:14997319
- Smad2 (SMAD family member 2): (TS24, immunohistochemistry) PMID:28825193
- Mir378a (microRNA 378a): (TS22, RNA in situ) PMID:22753148
- Rspo1 (R-spondin 1): (TS22, RNA in situ) PMID:24616052; (TS26, RNA in situ) PMID:24616052
- Zfp354c (zinc finger protein 354C): (TS24, immunohistochemistry) PMID:12070276
- mt-Atp6 (ATP synthase 6, mitochondrial): (TS25, RNA in situ) PMID:21213027; (TS26, RNA in situ) PMID:21213027
- Fus (fused in sarcoma): (TS22, RNA in situ) PMID:12950080; (TS23, RNA in situ) PMID:12950080
- Lrp4 (low density lipoprotein receptor-related protein 4): (TS24, RNA in situ) PMID:19806668
- Map1lc3a (microtubule-associated protein 1 light chain 3 alpha): (TS22, immunohistochemistry) PMID:23793984
- Ano1 (anoctamin 1, calcium activated chloride channel): (TS22, RNA in situ) PMID:19059364; (TS26, RNA in situ) PMID:19059364
- Nucleolin (nucleolin multifunctional protein): (TS24, immunohistochemistry) PMID:17562718; (TS24, RNA in situ) PMID:17562718
- Wnt11 (WNT family member 11): (TS27, RNA in situ) PMID:23684768
- Cdh1 (cadherin 1): (TS26, immunohistochemistry) PMID:11669375; (TS24, immunohistochemistry) PMID:11669375; 3 more
- Sox11 (SRY (sex determining region Y)-box 11): (TS22, RNA in situ) PMID:26864488
- Mir218-2 (microRNA 218-2): (TS21, RNA in situ) PMID:22753148; (TS22, RNA in situ) PMID:22753148
- Orai1 (ORAI calcium release-activated calcium modulator 1): (TS25, immunohistochemistry) PMID:26178077
- Hmga2 (high mobility group AT-hook 2): (TS25, immunohistochemistry) PMID:30654938; (TS22, immunohistochemistry) PMID:30654938; 6 more
- Mapk3 (mitogen-activated protein kinase 3): (TS23, immunohistochemistry) PMID:18203667; (TS24, immunohistochemistry) PMID:18203667
- Pitx2 (paired-like homeodomain transcription factor 2): (TS27, RNA in situ) PMID:18082678
- Stau2 (staufen double-stranded RNA binding protein 2): (TS26, RT-PCR) PMID:20102707
- Ago3 (argonaute RISC catalytic subunit 3): (TS26, RT-PCR) PMID:20102707
- Satb2 (special AT-rich sequence binding protein 2): (TS27, immunohistochemistry) PMID:32873389
- Mir875 (microRNA 875): (TS24, RNA in situ) PMID:20102707
- Wnt3a (WNT family member 3A): (TS26, RNA in situ) PMID:19806668
- Mki67 (antigen identified by monoclonal antibody Ki 67): (TS27, immunohistochemistry) PMID:28345658
- Mir363 (microRNA 363): (TS22, RNA in situ) PMID:22753148
- Mir455 (microRNA 455): (TS26, RNA in situ) PMID:20102707
- Sfrp5 (secreted frizzled-related sequence protein 5): (TS23, RNA in situ) PMID:26483492
- Sox2 (SRY (sex determining region Y)-box 2): (TS24, RNA in situ) PMID:23462476; (TS24, RNA in situ) PMID:22835638; 12 more
- Mir711 (microRNA 711): (TS26, RNA in situ) PMID:20102707
- Scube3 (signal peptide, CUB domain, EGF-like 3): (TS22, knock-in reporter) PMID:20957652
- Frg1 (FSHD region gene 1): (TS23, immunohistochemistry) PMID:27234941; (TS24, immunohistochemistry) PMID:27234941; 4 more
- Slc10a7 (solute carrier family 10 (sodium/bile acid cotransporter family), member 7): (TS24, RNA in situ) PMID:31191616
- Mir98 (microRNA 98): (TS22, RNA in situ) PMID:22753148
- Mir218-1 (microRNA 218-1): (TS21, RNA in situ) PMID:22753148; (TS22, RNA in situ) PMID:22753148
- Bmp4 (bone morphogenetic protein 4): (TS26, immunohistochemistry) PMID:27234941
- Atf6 (activating transcription factor 6): (TS22, RNA in situ) PMID:32758541
- Sema3a (sema domain, immunoglobulin domain (Ig), short basic domain, secreted, (semaphorin) 3A): (TS22, RNA in situ) PMID:21793640; (TS28, RNA in situ) PMID:21793640; 2 more
- Amelx (amelogenin, X-linked): (TS24, immunohistochemistry) PMID:19097165
- Cdk6 (cyclin dependent kinase 6): (TS27, RNA in situ) PMID:23684768
- Bcl11b (B cell leukemia/lymphoma 11B): (TS24, immunohistochemistry) PMID:22629441; (TS24, immunohistochemistry) PMID:19251658
- Gapdh (glyceraldehyde-3-phosphate dehydrogenase): (TS25, RNA in situ) PMID:18228199; (TS26, RNA in situ) PMID:18228199; 1 more
- Map2k2 (mitogen-activated protein kinase kinase 2): (TS24, immunohistochemistry) PMID:18203667
- Dspp (dentin sialophosphoprotein): (TS28, immunohistochemistry) PMID:19001636
- Tbx1 (T-box 1): (TS25, RNA in situ) PMID:18572158; (TS24, RNA in situ) PMID:19233155; 1 more
- Rspo4 (R-spondin 4): (TS26, RNA in situ) PMID:24616052; (TS22, RNA in situ) PMID:24616052
- Wnt10a (WNT family member 10A): (TS24, RNA in situ) PMID:19806668
- Tcf7 (transcription factor 7, T cell specific): (TS24, RNA in situ) PMID:19806668; (TS26, RNA in situ) PMID:19806668
- Set (SET nuclear proto-oncogene): (TS24, RNA in situ) PMID:11931383
- Dlx2 (distal-less homeobox 2): (TS24, RNA in situ) PMID:11180832
- Postn (periostin, osteoblast specific factor): (TS28, immunohistochemistry) PMID:15386274; (TS27, RNA in situ) PMID:15042709
- Cdkn2b (cyclin dependent kinase inhibitor 2B): (TS22, RNA in situ) PMID:40102700
- Ercc3 (excision repair cross-complementing rodent repair deficiency, complementation group 3): (TS27, RNA in situ) PMID:23239958
- Wnt4 (WNT family member 4): (TS24, RNA in situ) PMID:19806668; (TS26, RNA in situ) PMID:19806668
- Irf6 (interferon regulatory factor 6): (TS22, RNA in situ) PMID:23239958; (TS24, RNA in situ) PMID:23239958; 1 more
- Sox9 (SRY (sex determining region Y)-box 9): (TS22, immunohistochemistry) PMID:28687932; (TS27, immunohistochemistry) PMID:28687932; 8 more
- Map2k1 (mitogen-activated protein kinase kinase 1): (TS24, immunohistochemistry) PMID:18203667; (TS24, RNA in situ) PMID:23239958
- Foxi3 (forkhead box I3): (TS27, RNA in situ) PMID:23441037
- Ago4 (argonaute RISC catalytic subunit 4): (TS26, RT-PCR) PMID:20102707
- Cav1 (caveolin 1, caveolae protein): (TS27, immunohistochemistry) PMID:27075451
- Rps6ka1 (ribosomal protein S6 kinase A1): (TS26, RNA in situ) PMID:24416220; (TS24, RNA in situ) PMID:24416220
- Rps6ka6 (ribosomal protein S6 kinase A6): (TS24, RNA in situ) PMID:24416220; (TS26, RNA in situ) PMID:24416220
- Fgfr1 (fibroblast growth factor receptor 1): (TS22, RNA in situ) PMID:15136142
- Spry4 (sprouty RTK signaling antagonist 4): (TS22, RNA in situ) PMID:15136142
- Barx2 (BarH-like homeobox 2): (TS27, RNA in situ) PMID:23684768
- Lfng (LFNG O-fucosylpeptide 3-beta-N-acetylglucosaminyltransferase): (TS22, RNA in situ) PMID:12167404
- Itga6 (integrin alpha 6): (TS24, immunohistochemistry) PMID:11669375
- Lama3 (laminin, alpha 3): (TS26, immunohistochemistry) PMID:10853832; (TS23, RNA in situ) PMID:10853832; 3 more
- Ago2 (argonaute RISC catalytic subunit 2): (TS26, RT-PCR) PMID:20102707
- Rpl21 (ribosomal protein L21): (TS25, RNA in situ) PMID:20043235; (TS23, RNA in situ) PMID:20043235; 1 more
- Pitx1 (paired-like homeodomain transcription factor 1): (TS27, RNA in situ) PMID:18082678; (TS26, RNA in situ) PMID:18082678
- Dlx5 (distal-less homeobox 5): (TS24, RNA in situ) PMID:11180832; (TS23, RNA in situ) PMID:11180832
- Dmp1 (dentin matrix protein 1): (TS28, immunohistochemistry) PMID:19001636
- Hspa5 (heat shock protein family A (Hsp70) member 5): (TS24, immunohistochemistry) PMID:22527697
- Pgk1 (phosphoglycerate kinase 1): (TS26, RNA in situ) PMID:18228199
- Ago1 (argonaute RISC catalytic subunit 1): (TS26, RT-PCR) PMID:20102707
- Ambn (ameloblastin): (TS27, immunohistochemistry) PMID:28345658
- Fosb (Fos B proto-oncogene, AP-1 transcription factor subunit): (TS24, RNA in situ) PMID:41573682
- Lef1 (lymphoid enhancer binding factor 1): (TS26, RNA in situ) PMID:15649466; (TS26, RNA in situ) PMID:19806668; 1 more
- Ccn2 (cellular communication network factor 2): (TS22, immunohistochemistry) PMID:28825193; (TS24, immunohistochemistry) PMID:28825193
- Myh10 (myosin, heavy polypeptide 10, non-muscle): (TS22, immunohistochemistry) PMID:31393749
- Cxcr4 (C-X-C motif chemokine receptor 4): (TS22, RNA in situ) PMID:23684768
- Dact2 (dishevelled-binding antagonist of beta-catenin 2): (TS24, RNA in situ) PMID:20170752; (TS21, RNA in situ) PMID:20170752; 1 more
- Inhba (inhibin beta-A): (TS24, RNA in situ) PMID:22629441; (TS26, RNA in situ) PMID:22629441
- Dlx6 (distal-less homeobox 6): (TS24, RNA in situ) PMID:11180832
- Smad3 (SMAD family member 3): (TS24, immunohistochemistry) PMID:28825193
- Nfkbia (nuclear factor of kappa light polypeptide gene enhancer in B cells inhibitor, alpha): (TS27, RNA in situ) PMID:23239958; (TS24, RNA in situ) PMID:23239958
- Drosha (drosha, ribonuclease type III): (TS26, RT-PCR) PMID:20102707
- Notch2 (notch 2): (TS22, RNA in situ) PMID:12167404
- Ctnnb1 (catenin beta 1): (TS26, immunohistochemistry) PMID:23349981; (TS22, immunohistochemistry) PMID:14997319
- Tgfb1 (transforming growth factor, beta 1): (TS24, immunohistochemistry) PMID:28825193; (TS22, RNA in situ) PMID:15136142; 1 more
- Rps6ka2 (ribosomal protein S6 kinase A2): (TS26, RNA in situ) PMID:24416220; (TS24, RNA in situ) PMID:24416220
- Numb (NUMB endocytic adaptor protein): (TS27, immunohistochemistry) PMID:23841055
- Dsg1a (desmoglein 1 alpha): (TS26, immunohistochemistry) PMID:11669375
- Bnc2 (basonuclin zinc finger protein 2): (TS27, knock-in reporter) PMID:26923665
- Wnt5a (WNT family member 5A): (TS24, RNA in situ) PMID:19806668; (TS26, RNA in situ) PMID:19806668; 1 more
- Wnt6 (WNT family member 6): (TS26, RNA in situ) PMID:19806668
- Tor1aip2 (torsin A interacting protein 2): (TS24, RNA in situ) PMID:20623326
- Msx2 (msh homeobox 2): (TS25, RNA in situ) PMID:1358591
- Sdc4 (syndecan 4): (TS28, immunohistochemistry) PMID:25174688
- Jup (junction plakoglobin): (TS26, immunohistochemistry) PMID:11669375; (TS24, immunohistochemistry) PMID:11669375
- Xbp1 (X-box binding protein 1): (TS22, RNA in situ) PMID:32758541

Further genes annotated to more specific terms (108):
- Yap1 (yes-associated protein 1)
- Cldn7 (claudin 7)
- Irx1 (Iroquois homeobox 1)
- Fzd6 (frizzled class receptor 6)
- Pdlim7 (PDZ and LIM domain 7)
- Tjp2 (tight junction protein 2)
- Atoh1 (atonal bHLH transcription factor 1)
- Sack1h (scaffolding CK1 anchoring protein H)
- Ptch2 (patched 2)
- Bmpr1a (bone morphogenetic protein receptor, type 1A)
- Cemip2 (cell migration inducing hyaluronidase 2)
- Cldn3 (claudin 3)
- Egr1 (early growth response 1)
- Gnrh1 (gonadotropin releasing hormone 1)
- Ppp3cb (protein phosphatase 3, catalytic subunit, beta isoform)
- Egfr (epidermal growth factor receptor)
- Sema3c (sema domain, immunoglobulin domain (Ig), short basic domain, secreted, (semaphorin) 3C)
- Lin28b (lin-28 homolog B)
- Dcn (decorin)
- Mtnr1a (melatonin receptor 1A)
- Cldn1 (claudin 1)
- Homer1 (homer scaffolding protein 1)
- Nectin1 (nectin cell adhesion molecule 1)
- Bmp2 (bone morphogenetic protein 2)
- Jag1 (jagged 1)
- Itm2a (integral membrane protein 2A)
- Lin28a (lin-28 homolog A)
- Gja1 (gap junction protein, alpha 1)
- Alpl (alkaline phosphatase, liver/bone/kidney)
- Mdk (midkine)
- Dlx4 (distal-less homeobox 4)
- Ppp3r1 (protein phosphatase 3, regulatory subunit B, alpha isoform (calcineurin B, type I))
- Tff3 (trefoil factor 3, intestinal)
- Homer2 (homer scaffolding protein 2)
- Pkp1 (plakophilin 1)
- Sulf1 (sulfatase 1)
- Slit1 (slit guidance ligand 1)
- Fgf4 (fibroblast growth factor 4)
- Bsg (basigin)
- Phospho1 (phosphatase, orphan 1)
- Itga2 (integrin alpha 2)
- Enpp2 (ectonucleotide pyrophosphatase/phosphodiesterase 2)
- Homer3 (homer scaffolding protein 3)
- Ncam1 (neural cell adhesion molecule 1)
- S100a6 (S100 calcium binding protein A6 (calcyclin))
- Kdf1 (keratinocyte differentiation factor 1)
- Bmpr2 (bone morphogenetic protein receptor type 2)
- Dsp (desmoplakin)
- Dsg2 (desmoglein 2)
- Id3 (inhibitor of DNA binding 3)
- Hr (Hr, lysine demethylase and nuclear receptor corepressor)
- Capn1 (calpain 1)
- Lgr5 (leucine rich repeat containing G protein coupled receptor 5)
- Id4 (inhibitor of DNA binding 4)
- Id2 (inhibitor of DNA binding 2)
- Ptch1 (patched 1)
- Hspg2 (perlecan (heparan sulfate proteoglycan 2))
- Shh (sonic hedgehog signaling molecule)
- Has3 (hyaluronan synthase 3)
- Ahr (aryl-hydrocarbon receptor)
- Atf1 (activating transcription factor 1)
- Itgb5 (integrin beta 5)
- Tuft1 (tuftelin 1)
- Nectin3 (nectin cell adhesion molecule 3)
- Nectin2 (nectin cell adhesion molecule 2)
- Bmi1 (Bmi1 proto-oncogene, polycomb ring finger)
- Dipk2a (divergent protein kinase domain 2A)
- Fmod (fibromodulin)
- Nectin4 (nectin cell adhesion molecule 4)
- Perp (PERP, TP53 apoptosis effector)
- Runx2 (runt related transcription factor 2)
- Capn2 (calpain 2)
- Mtnr1b (melatonin receptor 1B)
- Nell1 (NEL-like 1)
- Krt5 (keratin 5)
- Col27a1 (collagen, type XXVII, alpha 1)
- Erbb2 (erb-b2 receptor tyrosine kinase 2)
- Sox4 (SRY (sex determining region Y)-box 4)
- Arnt (aryl hydrocarbon receptor nuclear translocator)
- Pdgfra (platelet derived growth factor receptor, alpha polypeptide)
- Dag1 (dystroglycan 1)
- Smad1 (SMAD family member 1)
- Nrp2 (neuropilin 2)
- Klf10 (Kruppel-like transcription factor 10)
- Ocln (occludin)
- Cldn4 (claudin 4)
- Fhl2 (four and a half LIM domains 2)
- Tjp1 (tight junction protein 1)
- Sdc2 (syndecan 2)
- Vcan (versican)
- Ptn (pleiotrophin)
- Gtf2ird1 (general transcription factor II I repeat domain-containing 1)
- Pou5f1 (POU domain, class 5, transcription factor 1)
- Id1 (inhibitor of DNA binding 1, HLH protein)
- Cast (calpastatin)
- Dsc3 (desmocollin 3)
- Tnfrsf19 (tumor necrosis factor receptor superfamily, member 19)
- Pdgfa (platelet derived growth factor, alpha)
- Wif1 (Wnt inhibitory factor 1)
- Npnt (nephronectin)
- Cd2ap (CD2-associated protein)
- Enam (enamelin)
- Gtf2i (general transcription factor II I)
- Becn1 (beclin 1, autophagy related)
- Hes1 (hes family bHLH transcription factor 1)
- Slc2a1 (solute carrier family 2 (facilitated glucose transporter), member 1)
- Cldn10 (claudin 10)
- Itgb1 (integrin beta 1 (fibronectin receptor beta))

Structure: cervical loop
Identifier: EMAPA:38080
Parent terms: part of enamel organ
Child terms with annotated genes: stellate reticulum (131); stratum intermedium (123)
